Disease: nephrogenic diabetes insipidus type 2
Species: Mus musculus
Database: Rat Genome Database disease ontology annotations
Description: A nephrogenic diabetes insipidus that is characterized by the inability of the renal collecting ducts to absorb water in response to antidiuretic hormone and that has material basis in heterozygous, homozygous, or compound heterozygous mutation in the gene encoding the aquaporin-2 water channel (AQP2), which maps to chromosome 12q13.
Identifier: DOID:0081061
Synonyms: AQP2-RELATED DISORDER; autosomal nephrogenic diabetes insipidus; autosomal nephrogenic diabetes insipidus-2; NDI2; Nephrogenic Diabetes Insipidus 2; Nephrogenic Diabetes Insipidus, Type II
Parent terms: is a autosomal dominant disease; is a autosomal recessive disease; is a nephrogenic diabetes insipidus
Evidence codes: IAGP association of genotype and phenotype; ISO sequence orthology

Genes annotated directly (1):
- Aqp2 (aquaporin 2): IAGP from MouseDO; ISO from OMIM; ISO from ClinVar PMID:10564236
